Transcription factor: ZNF652 (zinc finger protein 652)
Species: Homo sapiens
Database: TransmiR v3, ChIP-seq

Level 1: binding at a predicted promoter (85):
- hsa-let-7e
- hsa-mir-10401
- hsa-mir-12122
- hsa-mir-12128
- hsa-mir-12136
- hsa-mir-1250
- hsa-mir-1255b-2
- hsa-mir-1256
- hsa-mir-1257
- hsa-mir-125a
- hsa-mir-1284
- hsa-mir-1286
- hsa-mir-1289-1
- hsa-mir-1302-5
- hsa-mir-1305
- hsa-mir-146b
- hsa-mir-1470
- hsa-mir-15a
- hsa-mir-16-1
- hsa-mir-1825
- hsa-mir-22
- hsa-mir-23a
- hsa-mir-24-2
- hsa-mir-27a
- hsa-mir-30b
- hsa-mir-30c-1
- hsa-mir-30d
- hsa-mir-30e
- hsa-mir-3138
- hsa-mir-3148
- hsa-mir-3178
- hsa-mir-3188
- hsa-mir-3190
- hsa-mir-3194
- hsa-mir-325
- hsa-mir-338
- hsa-mir-33b
- hsa-mir-3613
- hsa-mir-3648-1
- hsa-mir-3678
- hsa-mir-3680-1
- hsa-mir-3680-2
- hsa-mir-384
- hsa-mir-3921
- hsa-mir-4285
- hsa-mir-4429
- hsa-mir-4470
- hsa-mir-4486
- hsa-mir-4492
- hsa-mir-451b
- hsa-mir-4530
- hsa-mir-455
- hsa-mir-4688
- hsa-mir-4701
- hsa-mir-4728
- hsa-mir-4775
- hsa-mir-4793
- hsa-mir-5089
- hsa-mir-5187
- hsa-mir-548u
- hsa-mir-548v
- hsa-mir-5580
- hsa-mir-5584
- hsa-mir-5684
- hsa-mir-5690
- hsa-mir-615
- hsa-mir-629
- hsa-mir-639
- hsa-mir-6508
- hsa-mir-6513
- hsa-mir-657
- hsa-mir-661
- hsa-mir-6717
- hsa-mir-6724-1
- hsa-mir-6724-3
- hsa-mir-6730
- hsa-mir-6751
- hsa-mir-6769b
- hsa-mir-6777
- hsa-mir-6784
- hsa-mir-6794
- hsa-mir-6887
- hsa-mir-7-3
- hsa-mir-9898
- hsa-mir-99b

Level 2: binding at a promoter supported by high-throughput data (26):
hsa-mir-144 hsa-mir-8086 hsa-mir-128-1 hsa-mir-33a hsa-mir-4732 hsa-mir-6809 hsa-mir-6824 hsa-mir-4438 hsa-mir-7704 hsa-mir-762 hsa-mir-3160-1 hsa-mir-6736 hsa-mir-6886 hsa-mir-4667 hsa-mir-3175 hsa-mir-940 hsa-mir-3134 hsa-mir-6826 hsa-mir-676 hsa-mir-4758 hsa-mir-3677 hsa-mir-6884 hsa-mir-3653 hsa-mir-451a hsa-mir-3658
hsa-mir-4485
